TWIST1 (twist family bHLH transcription factor 1)
Homo sapiens, ChEA3 tissue library, fibroblast

Content: genes co-expressed with the factor in samples of this tissue

Co-expressed genes (300):
SHOX2, IRX5, TSHZ2, THRA, HOXA10, TWIST2, LRP3, HR, PDZRN3, CEBPB, SMARCA2, INSYN1, PLEKHH3, IRX3, HAND2, APCDD1, SERPING1, NRXN2, ZNF385D, SBF2, JDP2, PIK3R1, JUN, RORA, NCAM1,
NBL1, PDE4DIP, KBTBD11, EGFL6, FOXK1, OSR2, BRINP1, REV3L, SMARCC2, ZBTB20, GAS1, IER5L, EMILIN2, MAP3K10, CHST11, DCLK1, AEBP1, RIMBP2, ADM, NCOA1, RCAN2, CYP7B1, CIMAP1B, EVL, LSAMP,
CEBPD, PPP1R37, BOC, ZBTB7A, GRIA2, ZBTB4, MXRA5, TCF4, JUND, GPNMB, IRF2BP1, GRID1, GRIA3, TYMP, CNTN1, ATXN1, RARB, GRIA1, METRNL, ZNF395, MYT1L, IRS2, SNAP91, SOX12, C1R,
RNF150, TMOD2, KIAA0513, CRY2, LAMA4, FZD1, TRIL, DLX2, PNMA8B, FAM20A, NTN1, NBEA, HOXA9, TTBK1, TMEM100, CDKN1C, PODNL1, EPSTI1, SNAP25, SETBP1, POU2AF2, ZC3H6, TSHZ1, THRB, TNRC6B,
CDR1, PRSS12, NTNG1, IGF1, NR1D1, NCAM2, WIPF1, PCSK1N, OLFML1, SECTM1, MLLT6, DLX1, DHRS3, DDX24, GRM5, EBF1, SLC4A10, GUCY1A1, CPNE4, THSD7A, RUFY3, ADRA2A, CBX6, PRRX2, OLFML2B,
DUSP26, SYP, RAB3IL1, IL1R1, ABHD17A, PPP1R9B, PITPNM1, ADGRB3, MEIS2, TUSC1, PLXNC1, STEAP2, TGFB3, SCRT1, FKBP8, FBLN7, ATRNL1, NDNF, RRAGD, SYNE1, APOL3, C1RL, GUCY1B1, SLC27A1, DNM1,
TRAF3IP2, APOL6, ZFPM1, SRGAP3, ECM2, PTH1R, FBLN2, PI15, SLC49A3, SPON1, LMO4, CADPS, PLXDC1, PLA2R1, ADAM33, IRX2-DT, HERC1, SSBP4, LRP1B, CALHM2, HLF, PGF, GPRIN3, SCARA5, ANK2,
HSPA1B, KIF5C, FAM110B, TMEM119, ADAMTS4, SIAH3, CRISPLD2, ASTN1, PNRC1, PTGFR, ZBTB47, HOXC6, MYLIP, KLF9, MAF, PCDHGA10, LMCD1, PRDM1, CH25H, TRPS1, SLC22A17, PTGR3, KIDINS220, OLFM3, MGAT4C,
TLE2, CBX7, RPP25, PPARGC1A, RAPGEF4, PLEKHA4, EN1, GBP2, RNF187, MBD2, HIC1, TXLNB, SLIT3, ISLR, COL3A1, ADGRB2, MTSS2, RGPD5, BRINP2, ADGRD1, BBC3, APBB1, CACNA1C, LNX1, PNOC,
BTN3A2, AVL9, HIVEP2, HOXA11, NSG2, CX3CL1, TNRC18, DUSP8, GAS7, ACE, DMWD, GUCY1A2, PPFIA2, RXFP3, KIF26B, PSD, NRN1, FMOD, CXCL12, IRX1, HOXC4, TMX4, KIAA0930, MTURN, HEXIM1,
GLI3, GASK1B, MMP11, ABCD2, NRSN1, VGLL3, DYNC1I1, KRTAP5-2, RARA, FOXO6, FOSL2, YPEL3, BAP1, CYFIP2, TGFBR3, SBF1, IRX2, KREMEN1, HDAC5, REPS2, VSTM4, C11orf96, MAPT, ADGRA2, FOXQ1,
IRAK3, ACVRL1, RXRA, CACNA1G, PDGFRB, ANGPTL1, BMERB1, SOD2, THBS2, GPC5, ZEB2, ZNF503, ZNF358, UBXN6, HHIPL1, BRINP3, CEP85L, PRRX1, MLLT1, TLE5, SHOX, GDF11, RP11-958N24.1, HNRNPA1P54, TEX101
